pm2DL
Caenorhabditis elegans, WormBase anatomy annotations

Pharyngeal muscle cell (nucleus).

Identifier: WBbt:0004332
Parent terms: is a pm2 precursor

Genes expressed here (1):
- ceh-2 (Homeobox protein ceh-2): WBPaper00005973
